alvespimycin
Homo sapiens, DSigDB

Evidence: ChEMBL activity

Targets (1):
- HSP90AB1 (heat shock protein 90 alpha family class B member 1)
